phospholipase C activator activity
Macaca mulatta, Gene Ontology annotations

Binds to and increases the activity of the enzyme phospholipase C.

Identifier: GO:0160185
Parent terms: is a phospholipase activator activity
Aspect: molecular function
Evidence codes: IEA electronic annotation

Genes annotated directly (3):
- HRAS (HRas proto-oncogene, GTPase): enables, IEA
- PDGFRB (platelet derived growth factor receptor beta): enables, IEA
- PDGFRA (platelet derived growth factor receptor alpha): enables, IEA
